Organism: Arabidopsis thaliana
Source: miEAA, miRBase Seed family mature

microRNAs (1):
ath-miR8178

microRNA set: AACAGAG
